Organism: Drosophila melanogaster
Source: Alliance of Genome Resources disease annotations
Evidence codes: IEA electronic annotation

Associated genes (1):
- B9d1 (B9d1): implicated via orthology, IEA based on B9D1 (Hsa)

Disease: Meckel syndrome 9
A Meckel syndrome that has material basis in compound heterozygous mutation in the B9D1 gene on chromosome 17p11.2.
Identifier: DOID:0061294
Synonyms: Meckel Syndrome, Type 9; MKS9
Parent terms: is a autosomal recessive disease; is a Meckel syndrome
